# DR muscle(WBbt:0008261)

Organism: Caenorhabditis elegans
Source: WormEnrichr library Anatomic Associations WormBase 2018
Set type: genes associated with an anatomical structure

Genes (10):
- egl-18 (Putative transcription factor egl-18)
- elt-6 (Transcription factor elt-6)
- fkh-2 (Forkhead box protein fkh-2)
- fozi-1 (Formin-homology and zinc finger domains protein 1)
- hlh-1 (Myoblast determination protein 1 homolog)
- hlh-8 (Twist-related protein)
- let-381 (Forkhead box protein F)
- lin-12 (lin-12/Notch intracellular domain)
- pes-1 (Forkhead box protein pes-1)
- pha-1 (F-box domain-containing protein;FTH domain-containing protein)
